# busulfan

Organism: Homo sapiens
Source: DSigDB
Evidence: PubChem bioassay activity

Targets (1):
- ESR1 (estrogen receptor 1): Potency 11.8832 uM
